Pathway: BIOCARTA_SKP2E2F_PATHWAY
Species: Homo sapiens
Database: MSigDB C2, Enrichment Map gene sets

Genes (6):
SKP1, CDK2, CCNE1, TFDP1, CDC34, RB1
